Organism: Homo sapiens
Source: miEAA, NPInter mature

microRNAs (10):
- hsa-miR-29b-2-5p
- hsa-miR-410-3p
- hsa-miR-199b-5p
- hsa-miR-374a-3p
- hsa-miR-29a-5p
- hsa-miR-374b-3p
- hsa-miR-5688
- hsa-miR-3129-5p
- hsa-miR-199a-5p
- hsa-miR-495-3p

microRNA set: NONHSAG035370
